Organism: Homo sapiens
Source: Probes & Drugs

Targets (4):
- PIK3CA (phosphatidylinositol-4,5-bisphosphate 3-kinase catalytic subunit alpha): biochemical pActivity 8.3; cellular pActivity 7.96
- PIK3CB (phosphatidylinositol-4,5-bisphosphate 3-kinase catalytic subunit beta): biochemical pActivity 6.17; cellular pActivity 5.96
- PIK3CD (phosphatidylinositol-4,5-bisphosphate 3-kinase catalytic subunit delta): biochemical pActivity 6.66; cellular pActivity 6.27
- PIK3CG (phosphatidylinositol-4,5-bisphosphate 3-kinase catalytic subunit gamma): biochemical pActivity 6.7

Compound: PD128250
